GO term: protein-containing complex localization to centriolar satellite
Species: Danio rerio
Database: Gene Ontology annotations
Description: A protein-containing complex localization by which the complex is transported to, or maintained in, the centriolar satellite.
Identifier: GO:0140706
Parent terms: is a protein-containing complex localization
Aspect: biological process
Evidence codes: ISS sequence or structural similarity

Genes annotated directly (1):
- dzip1 (DAZ interacting zinc finger protein 1): involved in, ISS
